Organism: Mus musculus
Source: TISSUES (Jensen lab), knowledge channel; confidence from 1 to 5
Aspect: BrendaTissueOBO
Further genes annotated only to more specific terms: 1205

Genes annotated directly: confidence 4, UniProtKB-RC (786):
Fam222b, Bysl, Eif2b5, Khsrp, Snrnp40, Elk1, Kif1c, Steep1, Krt8, Dync1li2, Nipbl, Cdc42ep5, Rsrc1, Rbfox3, Kmt2c, Rab32, Pnn, Fam120a, Large1, Mia2, Dhx9, Tcerg1, Ccndbp1, Sec62, Trim33,
Rps10, Khdrbs1, Aida, Bcl11b, Aebp1, Fubp1, Slc7a3, Dop1a, Pitx3, Rbm15b, Atrx, Irak1, Cep63, Bnip3l, Col18a1, Wdhd1, Naa10, Tnip1, Cep120, Arid1a, Ano8, Miga2, Ssbp3, Smc1a, Sh3bp1,
Mnt, Ccdc117, Epb41l5, Patj, Hnrnpa0, Ptch2, Sin3a, Hnrnpdl, H4c11, B9d1, Rps11, Zdhhc6, Slc25a14, Nrk, Tnnt1, Acsl4, Tbx4, Fbxl4, Arhgap32, Invs, Rbbp7, Tnks2, Wipf1, Zfp703, Nup133,
Alkbh8, Neurod2, Pih1d1, Smc3, Stmn1, Derpc, Slain2, Synpo, Shd, Tulp4, Jpt1, Ubn1, Egfl6, Thrap3, Bmp6, Med25, Stau1, Elf2, Ubap1, Hes7, Scg5, Mydgf, Gmeb1, Jagn1, Mcrip2,
Nfkb1, Hmga2, Ubr5, Nufip2, Ddx17, Cdkl3, Reps1, Tfe3, Arf2, Tle4, Aldh8a1, Elp2, H4c18, Zfp92, Dnmbp, Rbmx, Mtdh, Hnrnph2, Slc35f6, Patl1, Des, Wdr3, Prdm1, Snai1, Zfp326,
Tagln, Kcnab2, Sltm, Nr2e1, Foxc2, Arid1b, Ctdp1, Slc23a2, Rcor3, Prrc2a, Mrpl35, Dock6, Bik, Pkd2, Elk3, Sh3bp5, Dctn5, Cnot3, Krt2, Ppp1r10, Fus, Prkx, Ess2, Snx15, Tnik,
Chd7, Fbxl16, Snapc3, Kpna2rt, Triobp, Ror2, Sae1, Gli3, Phldb1, Krt4, Agpat1, Psd, Prkcz, Gapdh, Ambra1, Virma, Rbm10, Acoxl, Hif3a, Pum3, Vps35, Tbx3, Uqcc1, Xrn2, Eda,
Pals1, Igf2r, Fam120c, Sumo3, Zbtb46, Ddx42, Taf6l, Rasip1, Rbbp6, Cdon, Helz2, Nebl, Snrpb, Mynn, Krt5, Hesx1, Btf3, Acer3, Vamp8, Lhx1, Syncrip, Cmas, Ptprn2, Ranbp2, Atad1,
Dram2, Snx3, Tmem184b, Akap1, Bin1, Eif3d, Sir2l1, Ddx3x, Fmr1, Tbc1d5, Hand2, Sik1, Tmc6, Ldb1, Tbx2, Tonsl, Cecr2, Safb, Sdr9c7, Rhpn1, Six2, Rnf41, Tet3, Itm2c, Atp2b4,
Arhgap45, Anapc5, Tab2, Smad9, Tpk1, Msx1, Spsb1, Tpr, Gpcpd1, Sox13, Dnaja4, Ncor2, Chst2, Mmp2, Ssbp2, Synpo2l, Pld2, Entpd2, Zfpm2, Lztfl1, Pgam5, Rock1, Cnbp, Tmem39b, Bcl10,
Tmed10, Notch1, Proser3, Ctnnbip1, Tcf3, Abca5, Sh3gl3, Ppm1h, Map2k4, Synj2, Foxh1, Yrdc, Kmt2d, Txndc17, Coasy, Nudt21, Fnip2, Sh2b1, Tbx6, H4c14, Otx2, Klf1, Rsrp1, Lsm14b, Sufu,
Cops8, Crmp1, Bzw1, Ltap1, Hnrnpd, Grb7, Rufy2, Nefm, Npc2, Supv3l1, Snap91, Txnrd3, Cnot2, Supt5, Serbp1, H4c2, Tollip, Wnt3a, Rps29, Pitx2, Fam168a, Nde1, Tnpo3, Dgcr2, Sdc2,
Ipo13, Adamts7, Bcl9, Raver1, Rbfox2, Irak1bp1, Ccdc120, Uhmk1, Ilf2, Plec, Zc3h4, Cxcl14, Mtch1, Trip6, Pdcd11, Crtap, Nprl3, Gja1, Pabpn1, Acd, G3bp1, Atxn2, Rpl4, Peg10, Hnrnpab,
Ubash3b, Moxd1, Bcl9l, Fbxo7, Lmbr1l, Bub3, Frzb, Nenf, Eya1, Ankrd17, Fmn1, Cttnbp2, Hnrnpa2b1, Cnot4, Arhgap33, Hnrnpul2, Sh3gl1, Fgf18, Numbl, Rnf185, Moxd2, Ehmt2, Hnrnph1, Gmip, Efs,
Pipox, Rnf4, Zxdb, Trnt1, Tll2, Bag4, Cct7, Sulf1, Sos2, Rars1, Nadk2, Nfib, Mtor, Hnrnpu, Zfp503, Smarcd1, Pax6, Smg6, Dcaf10, Scaf8, Slain1, Nmd3, Tbx1, Tut4, Med15,
Setbp1, Asf1b, Cxcl17, Syn1, Nxf1, Ptpn18, Tspan18, Tube1, Adar, Dusp10, Mark2, Hspb1, Colec12, Nup50, Utp3, H4c17, Lmtk3, Naca, Asxl2, Ewsr1, Nfia, Hmg20a, Ndor1, Rprd2, Khdrbs2,
Sorbs3, Usp8, Ncoa3, Adnp, Shank1, Etv1, Eya2, Dach1, Atat1, Cfap68, Zmiz2, Gpbp1, Larp4b, Smad1, Frmd3, Bcl11a, Tmpo, Birc5, Sms, Trp53bp1, Trmt9b, Pkdcc, Ubqln4, Sugt1, Rbfox1,
Trpc6, Gpr180, Gfap, Chpf, Msi2, Tbc1d4, Sik3, Wipf2, Spred3, Tardbp, Mlf1, Prpf40a, Caprin1, Sybu, Rgs3, Coq7, Brcc3, Nkrf, Pkp3, Rarg, Mknk2, Metrn, Eme1, Rbm3, Fam111a,
Chd8, Ybx3, Pspc1, Otub1, Tamalin, Spidr, Vma21, Ccdc9, Agps, Kiss1, Rreb1, Myo15a, Dvl1, Mzt2, Ndrg1, Spg21, Egflam, Nfe2l1, Fastkd2, Tra2b, Wipf3, Zc3h8, Sh3gl2, H4c6, G2e3,
Pax2, Wdr33, Qki, Vax2, Ptdss2, Tmem209, Tox4, Nup107, Nanos1, Eefsec, Suv39h1, Dazap1, Srsf1, Ripk3, B4galt4, Hdac6, Csnk1e, Lmf1, Amer1, Arhgap21, H4c3, Kank2, Nfix, Ostf1, Smarcc1,
Mcm3ap, Rpl15, Krt10, Nid2, Foxo4, Dnmt1, H4c1, Wnt8a, Ube2m, Sox11, H4c12, Ergic2, Ndfip1, Lpl, Lsm14a, Tagln2, Txndc9, Dbnl, Ddr2, Parp2, Ran, Dap3, Yars1, Set, Atr,
Gopc, Trim24, Scarb1, E2f2, Purb, Kdm6a, Cobll1, Rgs12, Cert1, Dcx, Hnrnpk, Cdkn1b, Taf6, Wbp2, Zfp511, Bean1, Arih2, Dok5, Sema6c, Egln3, Fbrs, Gatad2a, Afg3l1, Nr3c1, Rax,
Thap4, Mpdz, Cdc42ep1, Psmf1, Lnx1, Timp1, Wnt5a, Trmt6, Ywhab, Gas2l1, Pde6d, Scrib, Agpat5, Ppl, G3bp2, Tctn1, Tbx5, Nedd4, Foxc1, Hnrnpa1, Tlr6, Lrrc10, Speg, Rhod, Bora,
Bag1, Eri3, Ube2w, Ebi3, Pik3r3, Eif2d, Dmrta2, Cdkn1c, Hmcn2, Med12, Eif4h, Gpsm1, Kpna7, Rcor2, Son, Mdm4, H4c4, Myh9, Sec31a, Ccne1, Bmp8a, Ncoa2, Zswim8, Phc1, Ppp1r13l,
Kcne5, Hoxc4, Zfp687, Cbll1, Taok2, Golga7, Mylpf, Slc35a4, Dnajc24, Nphp1, Epn1, Msmo1, Ablim2, Mia3, Begain, Ptch1, Ythdf1, Hand1, Slc30a1, Reep3, Sox5, Arpin, Eid2, Wipi1, Bex2,
Zc3h18, Eya3, Kif5b, Keap1, Nup188, Atn1, Wbp1, Mplkip, Btg4, Col9a1, Ndrg2, St18, Nrgn, Pard6b, Rbm47, Ncoa1, Myo1c, Pabpc1, Cbx2, Hnrnpa3, E2f1, Fat3, Krt77, Btg3, Neurl4,
Gm28040, Mknk1, Txndc12, Uhrf2, Krt19, Ebf2, Casp1, Raly, Eif4g1, Ola1, Elavl1, Tnfrsf19, Ammecr1, Timeless, Foxd3, Carm1, Ep400, Gabarapl1, Wdr13, Cic, Sfpq, Asap1, Ncaph2, Safb2, Col11a1,
Mms19, E2f7, Ncoa6, Mga, Fnbp1, Luc7l2, Nodal, Pomp, Ctbp2, Samd4b, Rflna, Hic1, H4c9, Spin1, Shkbp1, Dgcr8, Kcnv1, Pdlim3, Tcf21, Zfp579, Hnrnpul1, Myh10, Rabl6, Slc66a2, Pknox2,
Smg8, Cep70, Edil3, Snap47, Hcfc1, Map4k4, Prrc2b, Impdh1, Banp, Gps2, Crlf2, Tfr2, Kpna2, Bcar1, Kdm5c, Dnmt3a, Svil, Lsm11, Pcnt, Osr1, Eya4, Lpp, Hspa8, Apbb1, Ube2v2,
AU040320, Fgf6, Etv2, Maged1, H4f16, Nob1, Akap8, Prrc2c, Pitpnm2, Tmx1, Smad7, Ndrg3, Ift74, Zyx, Gzmd, Arid3b, Snrpn, Synm, Akr1a1, Plce1, Kctd20, Col5a1, Gigyf2, Mid1, Crip1,
Rxrb, Sall3, Atxn10, Elk4, Erc2, Klhdc10, Litaf, Brsk1, Ikzf1, Alyref2, Dpysl4, Shox2, Pmpca, Hrnr, Glo1, Pinx1, Foxk1, Rbm33, Runx2, Thada, Srrm2, Sema7a, Rtcb, Krt1, H4c8,
Tns2, Cnot11, Akt1s1, Crtc2, Alg6, Alyref, Fxn, Tnrc6c, Exosc9, Pias2, Rnf123

Term: embryo
An animal in the early stages of growth and differentiation that are characterized by cleavage, the laying down of fundamental tissues, and the formation of primitive organs and organ systems; especially: the developing human individual from the time of implantation to the end of the eighth week after conception.
Identifier: BTO:0000379
Parent terms: is a embryonic structure
Child terms with annotated genes: myoblast (91); germ layer (3); embryonic stem cell (62); pronephros (9); neural arch (10); embryonic fibroblast (1007); embryonic brain (321)
